Organism: Bos taurus
Source: Gene Ontology annotations
Aspect: molecular function
Evidence codes: IBA biological aspect of ancestor; IEA electronic annotation; ISS sequence or structural similarity

Genes annotated directly (4):
- MTHFD1: enables, IEA
- MTHFD1L: enables, IEA
- MTHFD2: enables, IEA; ISS; IBA
- MTHFD2L: enables, IEA; IBA

GO term: methylenetetrahydrofolate dehydrogenase (NADP+) activity
Catalysis of the reaction: (6R)-5,10-methylene-5,6,7,8-tetrahydrofolate + NADP+ = (6R)-5,10-methenyltetrahydrofolate + NADPH.
Identifier: GO:0004488
Parent terms: is a oxidoreductase activity, acting on the CH-NH group of donors, NAD or NADP as acceptor
